Organism: Homo sapiens
Source: Enrichr library CCLE Proteomics 2020
Set type: proteins with high abundance in a cell line or tissue by mass spectrometry
Resource: https://portals.broadinstitute.org/ccle

Genes (927):
AACS, AAR2, ABCA7, ABCB1, ABCB11, ABCB4, ABR, ACADVL, ACOX2, ACSF3, ACTL6B, ACTR8, ADAM22, ADAMTS15, ADAT1, ADGRL3, AGAP2, AGL, AGMO, AGT, AGXT, AHR, AIMP2, AKAP10, AKR1C2,
AKR1C3, AKR7A3, AKT3, AKTIP, ALDH3A2, ALK, ALPK3, AMN1, ANAPC2, ANG, ANGPTL2, ANKRA2, ANKRD36, ANKRD36C, ANO8, AP1M1, AP3B2, AP3S2, AP4E1, AP4M1, AP4S1, AP5B1, APEX1, APEX2, APOA4,
APPBP2, ARB2A, AREL1, ARHGAP26, ARHGAP39, ARHGEF7, ARL6, ARMC5, ARMCX4, ARNT2, ARRB2, ARSG, ASB13, ASB6, ASPHD1, ASPNAT, ASS1, ATAD3B, ATAT1, ATE1, ATL1, ATP1A3, ATP6V0A2, ATP6V1C2, ATP6V1D,
ATP6V1G2, ATP6V1H, ATP8B2, ATXN10, B3GNT1, BAALC, BAG5, BBS1, BBS2, BBS4, BBS7, BCL3, BHLHE22, BLVRA, BMAL1, BMERB1, BMP1, BRAT1, BROX, BSCL2, C10orf88, C17orf75, C19orf44, C2, C2CD3,
C2CD4C, C4A, C8orf33, C9orf72, CA14, CA4, CA8, CACNA2D2, CADM2, CADPS2, CALHM2, CAMK1D, CAMLG, CAND2, CARD19, CARMIL2, CASTOR1, CCAR2, CCDC112, CCDC126, CCDC149, CCDC51, CCDC80, CCNE2, CCZ1,
CD86, CD93, CD96, CDC16, CDH10, CDH12, CDH8, CDIPT, CECR2, CELF3, CEND1, CENPV, CENPW, CEP104, CEP41, CFAP58, CGA, CHAC1, CHD1L, CHD7, CHGA, CHGB, CHKA, CHLSN, CHN2,
CHRD, CHST11, CKM, CKMT1A, CKMT2, CLASRP, CLCN6, CLIP4, CLPTM1L, CLSTN2, CNEP1R1, CNKSR3, CNRIP1, COA1, COA8, COCH, COL22A1, COL23A1, COL26A1, COPS3, COQ10A, COX15, CPD, CPE, CPLX1,
CPLX2, CPT1A, CPT1C, CRISPLD2, CRNKL1, CRYBG3, CSNK2A1, CTAG1A, CTAG2, CTNNAL1, CUL4A, CXorf49, CYB5R4, DACH1, DAPL1, DCAF11, DCLK1, DCLK2, DCLRE1A, DCLRE1B, DCUN1D4, DDC, DDHD1, DDHD2, DDO,
DDX12P, DDX19B, DDX43, DENND11, DENND2A, DENND4A, DENND5B, DENND6A, DFFB, DGKB, DHRS13, DHX30, DHX32, DHX34, DHX57, DIP2C, DIPK1A, DIS3L2, DISP2, DLL1, DLL3, DMGDH, DMXL2, DNAAF5, DNAH12,
DNAJB5, DNAJC6, DNER, DNM1, DOCK5, DOP1B, DPCD, DPF1, DPH1, DPH2, DPYSL5, DRG2, DTX3, DYNC1I1, DYRK1B, EDRF1, EEF1D, EEF1E1, EFCAB5, EFR3B, EIF2B1, EIF2B2, EIF2B5, ELAVL2, ELAVL3,
ELAVL4, ELFN1, ELL2, ELOVL4, EMC4, ENDOV, ENO3, ENTPD1, EPB41L4B, ERCC4, ERICH5, ERO1B, ESPNL, ETNK2, EXOC1, EXOC2, EXOC3, EXOC4, EXOG, EXTL3, FAAP24, FAM135A, FAM171B, FAM174B, FAM221A,
FAM241A, FBF1, FBLN7, FBXL15, FBXL17, FBXL3, FBXO21, FBXO3, FBXO9, FBXW2, FEM1A, FEN1, FERMT1, FGD1, FGL1, FIG4, FLAD1, FMN2, FN3K, FOXA1, FOXA2, FSD1, FSD1L, FXR2, FXYD6,
GAA, GANC, GAP43, GAREM1, GARS1, GAS2, GBA1, GBE1, GCLC, GCSH, GDAP1, GDF15, GEMIN2, GET4, GKAP1, GLT8D2, GLTP, GNAO1, GNAZ, GNB5, GNG4, GNL1, GPATCH4, GPD1L, GPHRB,
GPRASP2, GPRIN3, GPS1, GPT2, GRK5, GRP, GSTA4, GUSB, H1-0, H1-10, HARS1, HARS2, HECTD3, HECW2, HERC1, HERC2, HID1, HLCS, HLTF, HMGB3, HOXD11, HOXD8, HOXD9, HSD17B10, HSDL1,
HSPA1L, HSPB6, HSPBP1, HTR2B, HUWE1, HYAL2, IARS1, ICA1, IDH3B, IER3IP1, IFI30, IFT46, IFT56, IFT70A, IFT80, IFT81, IFT88, IGFBP2, IGFBP5, IGHMBP2, IGSF21, IL36G, IMPA1, INHBA, INHBE,
INPP1, INPP5K, INSM1, INTS11, INTS3, INVS, IPO4, IPO5, IPO8, IQCE, IRAK2, IRX5, ISOC1, ITPR2, JAKMIP1, JAKMIP2, JMJD6, JOSD2, KARS1, KATNIP, KBTBD2, KCTD14, KDM8, KHDRBS2, KICS2,
KIF1A, KIF21A, KIF26A, KIF3A, KIF3C, KIF5A, KIF5C, KIFAP3, KLC2, KLHL25, KLHL29, KLHL41, KLHL42, KLHL8, KNTC1, KYAT1, L1RE1, LANCL1, LANCL2, LARS1, LCMT1, LCMT2, LDB3, LFNG, LIAT1,
LIG4, LIN28A, LIN7A, LMBRD2, LMCD1, LONRF2, LRATD1, LRIG3, LRRC14, LRRC8B, LRRN1, LSAMP, LTN1, LYRM4, LYSMD1, MACROD2, MADD, MAGEA10, MAGEA2, MAGEA8, MAGEA9, MAGEB1, MAGEB2, MANEAL, MAOA,
MAP1LC3B2, MAP2, MAP2K5, MAP3K21, MAP6, MAP7, MAPK10, MAPK11, MAPK7, MAPKAP1, MAPRE2, MARK1, MARS1, MARVELD2, MAT1A, MAT2A, MBTPS1, MCF2L, MCPH1, MDK, MDM4, MFAP2, MFHAS1, MFSD1, MFSD6,
MGAT2, MGAT4A, MIEF2, MIF4GD, MIMS2, MINDY3, MKRN3, MLH1, MLIP, MLYCD, MNS1, MON1B, MPC1, MPDU1, MPP2, MRM1, MRM3, MRPL34, MRPS26, MTARC1, MTCL3, MTERF1, MTERF2, MTERF4, MTFMT,
MTHFD2L, MTHFSD, MTMR6, MTMR7, MTMR9, MTSS2, MTTP, MTURN, MTX3, MUC13, MUC19, MUTYH, MYBBP1A, MYEF2, MYT1, MYT1L, NAA11, NAA35, NAAA, NACAD, NAPB, NAV2, NAXE, NCDN, NCKAP5,
NDUFAF5, NDUFAF6, NEB, NELL1, NELL2, NFASC, NFIA, NIPAL3, NKX2-1, NLGN2, NNT, NOA1, NOL4, NOS1, NOVA1, NOVA2, NPDC1, NPTX1, NQO1, NR3C2, NRGN, NSF, NTNG1, NUDT10, NUDT11,
NUDT12, OCA2, OGDH, OGFR, OSBPL2, OSBPL7, OSCP1, OTULINL, OTX2, OXA1L, OXCT1, OXLD1, PAEP, PAM, PAX9, PCCA, PCDH10, PCDH9, PCDHB11, PCED1B, PCSK1, PCSK1N, PCSK2, PDE4A, PDGFRL,
PDZRN3, PELI2, PELI3, PEPD, PEX11A, PEX5L, PFKFB2, PFN2, PGAM2, PGAP1, PGGT1B, PGM2L1, PGS1, PHF8, PHLPP2, PHYHD1, PHYHIPL, PICK1, PIGL, PIGN, PIK3R4, PIM1, PIP4P1, PIPOX, PITPNM2,
PITX2, PLA2G6, PLCB1, PLD6, PMS2, PMS2CL, PNMA2, PODXL2, POGLUT2, POLI, POMGNT2, PON1, POU3F1, POU4F1, PPFIA3, PPM1E, PPM1L, PPP1R10, PPP1R26, PPP2R1B, PPP2R5B, PPP2R5D, PPP2R5E, PRKAA2, PRKAB2,
PRKD1, PRMT5, PROX1, PRPF40B, PRPF6, PRPSAP2, PRTFDC1, PRUNE1, PSMD12, PSMD8, PSME4, PTP4A3, PTPDC1, PUS3, PUS7L, PXMP2, PYGM, QARS, QSOX1, RAB15, RAB24, RAB2B, RAB30, RAB33A, RAB39A,
RAB39B, RAB3A, RAB3C, RAB4B, RALGAPA1, RALGAPB, RAP1GAP, RAP1GAP2, RAP2A, RASIP1, RBBP9, RBFA, RBM20, RCOR2, REEP1, RFESD, RFNG, RFT1, RFX3, RGS17, RGS18, RHOT1, RICTOR, RIMS2, RINL,
RIOK1, RMC1, RNF121, ROGDI, ROR2, RTL1, RTL6, RTL8C, RUFY3, RUNDC1, RUSF1, RUVBL1, RUVBL2, SAMD11, SARS1, SCAMP3, SCAPER, SCG2, SCG3, SCG5, SCGN, SCN3A, SCNN1B, SCRN1, SCYL2,
SDK2, SEC11C, SEC61A1, SEMA3E, SEMA4G, SEPTIN3, SERPINF1, SERPINI1, SEZ6, SEZ6L, SEZ6L2, SGSM1, SH2D3C, SH3PXD2A, SH3PXD2B, SH3RF3, SIK2, SIN3A, SIRT2, SIX2, SKIC3, SLC18B1, SLC19A2, SLC25A11, SLC25A14,
SLC25A19, SLC25A20, SLC25A21, SLC25A25, SLC25A32, SLC25A33, SLC25A42, SLC25A44, SLC25A46, SLC27A3, SLC2A13, SLC2A5, SLC35B4, SLC36A4, SLC38A10, SLC39A3, SLC4A11, SLC6A15, SLC7A5, SLITRK6, SLX4IP, SMCR8, SMG5, SMG6, SMOC1,
SMUG1, SNAP25, SNAP91, SNX27, SOBP, SOS2, SPA17, SPHK1, SPOCK1, SPRTN, SPTB, SRL, SRP19, SRP54, SRP68, SRP72, SRSF12, SSX1, ST18, ST7, STC1, STK32C, STK33, STX1A, STX1B,
STXBP5, STXBP5L, SURF1, SV2A, SV2B, SYBU, SYN1, SYNJ1, SYP, SYT1, SYT13, SYT4, SYT7, SYTL3, TACC2, TAGLN3, TAL1, TANGO6, TARS1, TBCD, TBPL1, TBX15, TCN2, TDRP, TENT5A,
TERF2, TERF2IP, TGDS, TGFBRAP1, TGIF2LX, THAP12, THAP4, THSD7A, THTPA, TIGD1, TM6SF1, TMED8, TMEM102, TMEM11, TMEM119, TMEM120B, TMEM126A, TMEM135, TMEM163, TMEM176B, TMEM186, TMEM200A, TMEM205, TMEM230, TMEM40,
TMEM70, TMTC4, TNFRSF11B, TNKS, TNRC6C, TOR1A, TP53RK, TPGS1, TPP2, TPPP, TREM1, TRIM16, TRIM36, TRIM46, TRIM55, TRIM62, TRIM67, TRIM68, TRIM9, TRMT6, TSLIG3C, TSNARE1, TSPAN7, TSPYL2, TSPYL5,
TSTD1, TTC13, TTC39B, TTI1, TTI2, TUBA8, TUBGCP2, TUBGCP3, TULP4, TUSC3, TXLNB, TXNDC16, TYW1, UBE2Q1, UBE2W, UBE3D, UBXN8, UCHL1, UCKL1, UNC13A, UNC45B, USP18, USP22, USP27X, UVRAG,
VAC14, VARS1, VCPIP1, VCX3B, VEGFC, VIPAS39, VKORC1, VKORC1L1, VPS11, VPS13D, VPS16, VPS18, VPS33A, VPS33B, VPS8, WASH6P, WDR35, WDR41, WDR5B, WDR7, WHRN, WIPI2, WNK3, WRN, WWOX,
XIRP2, XPO5, XPO7, XRCC5, XRN2, YKT6, ZBTB46, ZCCHC14, ZCCHC2, ZDHHC14, ZDHHC16, ZDHHC2, ZMAT4, ZMYM2, ZNF286B, ZNF296, ZNF419, ZNF597, ZNF669, ZNF697, ZNF888, ZSCAN31, ZSWIM9, ZW10, ZWILCH,
ZXDB, ZZEF1

Set: SHP77 LUNG TenPx25
